Transcription factor: ZNF430 (zinc finger protein 430)
Species: Homo sapiens
Database: ChEA3 tissue library, all tissues
Content: genes co-expressed with the factor in samples of this tissue

Co-expressed genes (300):
FAHD1 ANP32D SNRPGP15 SNRPGP10 FAM86GP EEF2KMT KCTD19 LASP1NB CTD-2192J16.17 RP11-713H12.1 EIF1AXP1 TCF23 ZNF385A C2orf92 ZNF713 RP4-583P15.14 RP11-307A17.2 CTC-281F24.3 RNF125 RPS6KB2 LA16C-431H6.6 CCDC122 RP11-212P7.1 ZBTB8B ASB3
OR8S1 NPFFR1 AC091304.1 CTD-2031P19.4 RPL41P5 ATP1A4 TMEM213 AC007618.3 MCF2L2 AC005480.1 TRIM73 SMYD4 PDE6A RP11-247I13.3 RNFT2 EEF1A1P26 MPHOSPH6 HTN1 MPV17L OLA1P3 LRRC40 RPL7P41 RPSAP21 USHBP1 CA5A
AC111200.2 TMEM212 ZNF793 ASH1L COX18 AP006285.1 AP006285.2 MDM4 ARL17B PTGR2 ZNF714 RP11-2I17.1 ALOX12P2 CYB5R5 ATP8B3 ZNF665 RPS6KA5 FAM221A TSLIG3C ZNF99 TNRC6B ZNF347 POU5F2 ZNF566 RAC1P5
RILPL1 RP11-15G8.1 DISP2 RP11-1016B18.1 HCAR1 GSTO2 RPAIN STPG1 AGO3 ZBTB8A RP5-1000K24.2 SPATA17 AC156455.2 GOLGA6L1 NUGGC CFAP69 PCDHB1 AP4S1 IZUMO1 CNR2 C2orf81 HELB RP11-515E23.1 ZNF891 TRAPPC2
ASPA SAG MMS22L FBXO27 STAU2 RP11-331N16.1 ZNF626 TCAF2 INO80C ZNF26 IKZF3 ZNF774 ZNF431 P2RX5-TAX1BP3 ZNF568 RPAP2 KIRREL3 ZNF567 KB-1980E6.2 NPAP1P2 RPLP0P2 AC017035.2 ZNF382 FAM228B AC110926.4
ZBTB25 EIF4E PKD1L2 N4BP2L2 PDCD6IPP2 ADAMTSL3 LDHAL6CP C5AR2 GRAMD4P3 PATE4 SPATA6L RP11-151H2.3 XPNPEP3 ZNF383 RPL23AP38 CCDC38 CLN5 TRMT10B ZNF814 BCAS4 PCDHGA8 CFAP97D1 THAP6 ZNF556 TMEM68
DLEU1 LHFPL5 YWHAQP5 RP11-286N22.8 MORN3 ALG14 SLC35E3 RP11-586D19.1 DRC8 TOGARAM2 GABPB2 CCDC169 C12orf60 CRX ZNF674 KCNG4 TMBIM4 BCL2L14 NDUFB9P2 AC005262.4 RPS6P16 FOXL2NB MTND4P30 CFAP74 ODF2L
ZNG1A POP5 ZNF283 EPS15P1 PCDHA4 HINFP KIR3DX1 ZFP82 LRRN4CL RP11-646I6.3 ZNF835 C4orf36 MOGAT3 ZNF519 CEP43 NPAP1 KCNV1 OPRD1 CRPPA METTL6 RPUSD4 SEC14L6 MIPOL1 SEPTIN14 ZNF100
ZNF785 RMDN1 EXOSC6 LINC02210 CABP4 PLA2G2C CCDC30 DAND5 LRRC36 CYSLTR1 ZNF101 IFT22 FRK AC008565.1 KCNE4 NCMAP CFAP92 HTN3 CATSPERB PPP5D1P TMEM116 MTRFR RP11-452D12.1 ELOCP33 WTIP
SLFN12L RP11-153M7.3 EFCAB12 SLC52A1 OR7D2 ZNF557 METTL25 FBXO48 CDKL5 TSPAN10 AC016712.1 ORC4 RP4-701O16.5 ZYG11A ZNF716 RPL4P1 ELMOD3 ZNF157 FOXD2 CEACAM22P FER1L5 BOLA3 SUMO2P1 CTB-134H23.3 LRRC57
INTU CEP76 SKAP1 CATSPERG C1orf141 IZUMO2 RPL27AP5 DMAC2L ASB18 CTD-2521M24.4 DNAAF10 ZDHHC15 ZNF8 ZNF37A TAF8 RP11-455G16.1 NCK2 ZNF587 FASLG ZNG1F TMEM192 ABCB9 PAAF1 SLC26A8 SLC25A16
PCDHB13 STAG3L2 SULT1C5P HYKK TOR1AIP2 GNRHR2 KIAA1328 ZNF737 SHISA9 CTC-543D15.1 SPRYD4 FUT1 ZNF527 RP11-392P7.1 ZNF442 RPL21P135 DOCK8-AS1 FAM9C FGF13 CMB9-22P13.1 GTF2IRD2 RP11-617J18.1 RP11-111M22.2 ZSCAN30 MBD5
